Organism: Drosophila melanogaster
Source: FlyEnrichr library GO Biological Process GeneRIF Predicted zscore
Set type: genes predicted for the term from their co-expression with genes already linked to it

Genes (91):
ACC, Acsl, Alas, Aldh, Als2, anchor, Apoltp, Atg13, Atg2, atl, ATP7, cbt, CG6178, CLIP-190, cnc, cry, D2hgdh, daw, Desat1, dia, Dif, dl, drpr, eas, Efr,
Eno, Esyt2, fbl, Fhos, Fmo-2, Gclc, Gk1, Gmap, Gpdh1, Gpo1, gzl, HDAC6, Hnf4, Idgf1, Idgf3, Idh, if, Indy, IP3K2, Irk1, Lk6, Lpin, LpR1, mAcon1, mbc,
Mbs, Men, Mfe2, mfrn, mino, Mlp84B, mmy, mxt, Myd88, nec, Nha2, Npl4, Pfas, PGRP-LC, Pi4KIIalpha, Plp, Prestin, pug, Rel, RFeSP, Rim2, Sac1, sals, Sap-r, SdhB,
Sesn, Slik, SREBP, Strn-Mlck, Su(dx), subdued, Tango1, Thor, Tps1, wdp, Wdr62, wgn, whd, wkd, Zasp52, Zasp66

Gene list: response to unfolded protein (GO:0006986)
